# PMC7116965-mmc3.xls-BC NFkB-RELA-Symbol RELA

Organism: Homo sapiens
Source: Enrichr library Rummagene transcription factors
Set type: gene sets mined from supplementary tables of open-access papers
Resource: https://rummagene.com/

Genes (86):
- ACTN3 (actinin alpha 3)
- AHCYL1 (adenosylhomocysteinase like 1)
- AKT3 (AKT serine/threonine kinase 3)
- APC2 (APC regulator of Wnt signaling pathway 2)
- ARG1 (arginase 1)
- ARHGEF12 (Rho guanine nucleotide exchange factor 12)
- ARHGEF6 (Rac/Cdc42 guanine nucleotide exchange factor 6)
- ARPC2 (actin related protein 2/3 complex subunit 2)
- ATP6V1C2 (ATPase H+ transporting V1 subunit C2)
- BRAF (B-Raf proto-oncogene, serine/threonine kinase)
- CACNA1C (calcium voltage-gated channel subunit alpha1 C)
- CACNB1 (calcium voltage-gated channel auxiliary subunit beta 1)
- CACNG2 (calcium voltage-gated channel auxiliary subunit gamma 2)
- CBLB (Cbl proto-oncogene B)
- CCND2 (cyclin D2)
- CD40 (CD40 molecule)
- CD86 (CD86 molecule)
- CDK2 (cyclin dependent kinase 2)
- CLCF1 (cardiotrophin like cytokine factor 1)
- CSF2 (colony stimulating factor 2)
- DCTN1 (dynactin subunit 1)
- DIAPH2 (diaphanous related formin 2)
- DUSP2 (dual specificity phosphatase 2)
- DUSP6 (dual specificity phosphatase 6)
- ELK1 (ETS transcription factor ELK1)
- FADS2 (fatty acid desaturase 2)
- FASLG (Fas ligand)
- FGF12 (fibroblast growth factor 12)
- FGF13 (fibroblast growth factor 13)
- FGF8 (fibroblast growth factor 8)
- FGFR3 (fibroblast growth factor receptor 3)
- FN1 (fibronectin 1)
- HEMK1 (HemK methyltransferase 1, mitochondrial release factors N(5)-glutamine)
- IL1RAP (interleukin 1 receptor accessory protein)
- IL2 (interleukin 2)
- IL23A (interleukin 23 subunit alpha)
- IQGAP2 (IQ motif containing GTPase activating protein 2)
- IRS1 (insulin receptor substrate 1)
- ITGB8 (integrin subunit beta 8)
- JAK2 (Janus kinase 2)
- JAK3 (Janus kinase 3)
- LIMK2 (LIM domain kinase 2)
- MAP3K8 (mitogen-activated protein kinase kinase kinase 8)
- MAPK13 (mitogen-activated protein kinase 13)
- MAPK14 (mitogen-activated protein kinase 14)
- MAX (MYC associated transcriptional regulator X)
- MECOM (MDS1 and EVI1 complex locus)
- MEF2C (myocyte enhancer factor 2C)
- MINK1 (misshapen like kinase 1)
- MYH9 (myosin heavy chain 9)
- MYL1 (myosin light chain 1)
- NFATC2 (nuclear factor of activated T cells 2)
- NFKB1 (nuclear factor kappa B subunit 1)
- NR4A1 (nuclear receptor subfamily 4 group A member 1)
- OSMR (oncostatin M receptor)
- PAK1 (p21 (RAC1) activated kinase 1)
- PAK3 (p21 (RAC1) activated kinase 3)
- PDGFRA (platelet derived growth factor receptor alpha)
- PFKP (phosphofructokinase, platelet)
- PFN2 (profilin 2)
- PIK3R5 (phosphoinositide-3-kinase regulatory subunit 5)
- PLCB2 (phospholipase C beta 2)
- PRLR (prolactin receptor)
- PTGIR (prostaglandin I2 receptor)
- PTPN7 (protein tyrosine phosphatase non-receptor type 7)
- PXN (paxillin)
- RASGRF1 (Ras protein specific guanine nucleotide releasing factor 1)
- RASGRP4 (RAS guanyl releasing protein 4)
- RDX (radixin)
- RELA (RELA proto-oncogene, NF-kB subunit)
- RPS6KA1 (ribosomal protein S6 kinase A1)
- SMPD3 (sphingomyelin phosphodiesterase 3)
- SNAP25 (synaptosome associated protein 25)
- SOCS2 (suppressor of cytokine signaling 2)
- SOCS5 (suppressor of cytokine signaling 5)
- SOS1 (SOS Ras/Rac guanine nucleotide exchange factor 1)
- SPRY2 (sprouty RTK signaling antagonist 2)
- SPRY4 (sprouty RTK signaling antagonist 4)
- SSH2 (slingshot protein phosphatase 2)
- STX16 (syntaxin 16)
- TGFBR1 (transforming growth factor beta receptor 1)
- TTN (titin)
- UBE2M (ubiquitin conjugating enzyme E2 M)
- VAMP3 (vesicle associated membrane protein 3)
- VAMP5 (vesicle associated membrane protein 5)
- VCL (vinculin)

Study: PMC7116965
